# ACTH-independent macronodular adrenal hyperplasia

Organism: Rattus norvegicus
Source: Alliance of Genome Resources disease annotations
Evidence codes: IEA electronic annotation

A primary hyperaldosteronism characterized by multiple bilateral adrenocortical nodules that cause a striking enlargement of the adrenal gland and production of an excess of cortisol.

Associated genes (1):
- Kdm1a (lysine demethylase 1A): implicated via orthology, IEA based on KDM1A (Hsa)

Further genes annotated to more specific terms (2):
Gnas, Armc5

Identifier: DOID:0111622
Synonyms: Cushing syndrome due to macronodular adrenal hyperplasia; massive macronodular adrenocortical disease; MMAD
Parent terms: is a primary hyperaldosteronism
Child terms with annotated genes: ACTH-independent macronodular adrenal hyperplasia 1 (1); ACTH-independent macronodular adrenal hyperplasia 2 (1)
